Organism: Xenopus tropicalis
Source: Gene Ontology annotations
Aspect: biological process
Evidence codes: IBA biological aspect of ancestor; IEA electronic annotation; ISS sequence or structural similarity

Genes annotated directly (3):
- mat2b (methionine adenosyltransferase 2 non-catalytic beta subunit): acts upstream of or within, ISS; IEA | involved in, IBA
- mat1a (methionine adenosyltransferase I, alpha): acts upstream of or within, IEA | involved in, IBA
- mat2a (methionine adenosyltransferase II, alpha): acts upstream of or within, IEA | involved in, IBA

GO term: S-adenosylmethionine biosynthetic process
The chemical reactions and pathways resulting in the formation of S-adenosylmethionine, S-(5'-adenosyl)-L-methionine, an important intermediate in one-carbon metabolism.
Identifier: GO:0006556
Synonyms: S-adenosyl methionine biosynthesis; S-adenosyl methionine biosynthetic process; S-adenosylmethionine anabolism; S-adenosylmethionine biosynthesis; S-adenosylmethionine formation; S-adenosylmethionine synthesis
Parent terms: is a sulfur compound biosynthetic process; is a S-adenosylmethionine metabolic process
